Organism: Homo sapiens
Source: Gene Ontology annotations
Aspect: molecular function
Evidence codes: EXP inferred from experiment; IBA biological aspect of ancestor; IDA direct assay; IEA electronic annotation

Genes annotated directly (7):
- MFAP5: enables, IEA
- ADAMTSL5 (ADAMTS like 5): enables, IDA PMID:23010571
- VWA1 (von Willebrand factor A domain containing 1): enables, IEA
- POLR2A (RNA polymerase II subunit A): enables, EXP (has input TAF15) PMID:28945358; IDA (has input TAF15) PMID:28945358
- LTBP1 (latent transforming growth factor beta binding protein 1): enables, IDA PMID:12429738; IBA
- ADAMTSL2 (ADAMTS like 2): enables, IEA
- LTBP2 (latent transforming growth factor beta binding protein 2): enables, IBA

GO term: microfibril binding
Binding to a microfibril, any small fibril occurring in biological material.
Identifier: GO:0050436
Parent terms: is a extracellular matrix binding
